# lysosome organization

Organism: Gallus gallus
Source: Gene Ontology annotations
Aspect: biological process
Evidence codes: IBA biological aspect of ancestor; IEA electronic annotation; ISS sequence or structural similarity

A process that is carried out at the cellular level which results in the assembly, arrangement of constituent parts, or disassembly of a lysosome. A lysosome is a cytoplasmic, membrane-bounded organelle that is found in most animal cells and that contains a variety of hydrolases.

Genes annotated directly (3):
- HOOK1 (hook microtubule tethering protein 1): involved in, IEA; ISS
- AKTIP (AKT interacting protein): involved in, IEA; ISS
- TMEM251 (transmembrane protein 251): involved in, ISS

Genes annotated directly: involved in, IBA (7):
ACP2 CLN5 CLVS1 CLVS2 LYST MFSD8 TMEM106B

Genes annotated directly: involved in, IBA; IEA (5):
FHIP1B, GAA, GNPTAB, TFEB, VPS18

Genes annotated directly: involved in, IEA (12):
TPCN2, PDZD8, MYO7A, VPS35, HPS4, HOOK3, LAMTOR1, ZFYVE26, LRRK2, LOC107050229, MBTPS1, ABCA1

Further genes annotated to more specific terms (16):
RAB38, RAB20, SRPX, OSBPL10, RAB42, TMEM175, RAB7B, ATP10B, RAB39A, RAB14, OSBPL11, OSBPL9, CHMP3, RAB7A, RAB34, PIKFYVE

Identifier: GO:0007040
Synonyms: lysosome organisation
Parent terms: is a lytic vacuole organization
Child terms with annotated genes: phagolysosome assembly (11); lysosomal membrane organization (5)
